Compound: ML150
Species: Homo sapiens
Database: Probes & Drugs

Targets (9):
- ALDH1A1 (aldehyde dehydrogenase 1 family member A1): biochemical pActivity 5.1
- LMNA (lamin A/C): biochemical pActivity 5.6
- GLA (galactosidase alpha): biochemical pActivity 4.3
- MEN1 (menin 1): biochemical pActivity 5.05
- PKM (pyruvate kinase M1/2): biochemical pActivity 5.45
- HTT (huntingtin): biochemical pActivity 4.5
- KMT2A (lysine methyltransferase 2A): biochemical pActivity 5.05
- RORC (RAR related orphan receptor C): biochemical pActivity 5.2
- TSHR (thyroid stimulating hormone receptor): biochemical pActivity 4.4
